beta-mannosidosis
Mus musculus, Alliance of Genome Resources disease annotations

A lysosomal storage disease that has material basis in deficiency of the beta-A-manosidase enzyme resulting in the disruption of N-linked glycoprotein oligosaccharide catabolism.

Identifier: DOID:3633
Synonyms: BETA-D-MANNOSIDOSIS; beta-mannosidase deficiencies; beta Mannosidase Deficiency; beta-Mannosidoses; Lysosomal beta A Mannosidosis; Lysosomal beta-Mannosidase Deficiencies
Parent terms: is a lysosomal storage disease; is a Mannosidase Deficiency Diseases
Evidence codes: IEA electronic annotation; TAS traceable author statement

Associated genes (1):
- Manba (mannosidase, beta A, lysosomal): implicated, TAS (Manba<tm1Khf>) PMID:16377659 | implicated via orthology, IEA based on MANBA (Hsa)
